neuropeptide binding (GO:0042923)
Homo sapiens, miEAA, GO Annotations indirect mature

microRNAs (233):
hsa-let-7a-5p, hsa-let-7b-5p, hsa-let-7c-5p, hsa-let-7d-5p, hsa-let-7e-5p, hsa-let-7f-5p, hsa-let-7g-5p, hsa-let-7i-5p, hsa-miR-103a-2-5p, hsa-miR-103a-3p, hsa-miR-106a-3p, hsa-miR-106b-5p, hsa-miR-107, hsa-miR-1207-5p, hsa-miR-122-5p, hsa-miR-1227-3p, hsa-miR-1229-3p, hsa-miR-1236-3p, hsa-miR-1237-5p, hsa-miR-1238-3p, hsa-miR-125a-5p, hsa-miR-125b-5p, hsa-miR-1262, hsa-miR-127-5p, hsa-miR-1292-3p,
hsa-miR-1295b-5p, hsa-miR-130a-3p, hsa-miR-130b-3p, hsa-miR-134-5p, hsa-miR-149-3p, hsa-miR-16-5p, hsa-miR-183-5p, hsa-miR-184, hsa-miR-191-3p, hsa-miR-1912-3p, hsa-miR-1915-3p, hsa-miR-192-5p, hsa-miR-202-3p, hsa-miR-202-5p, hsa-miR-203b-3p, hsa-miR-215-5p, hsa-miR-26b-5p, hsa-miR-301a-3p, hsa-miR-301b-3p, hsa-miR-302c-3p, hsa-miR-3124-3p, hsa-miR-3135b, hsa-miR-3153, hsa-miR-3183, hsa-miR-3187-3p,
hsa-miR-3195, hsa-miR-324-5p, hsa-miR-328-5p, hsa-miR-329-3p, hsa-miR-330-3p, hsa-miR-331-3p, hsa-miR-335-5p, hsa-miR-337-3p, hsa-miR-3616-3p, hsa-miR-362-3p, hsa-miR-3652, hsa-miR-3663-5p, hsa-miR-3666, hsa-miR-3667-3p, hsa-miR-3685, hsa-miR-3689d, hsa-miR-371b-5p, hsa-miR-372-5p, hsa-miR-373-5p, hsa-miR-377-5p, hsa-miR-378a-5p, hsa-miR-384, hsa-miR-3918, hsa-miR-3926, hsa-miR-3927-5p,
hsa-miR-3934-5p, hsa-miR-3941, hsa-miR-4252, hsa-miR-4285, hsa-miR-4287, hsa-miR-4295, hsa-miR-4319, hsa-miR-4430, hsa-miR-4435, hsa-miR-4436b-3p, hsa-miR-4458, hsa-miR-4467, hsa-miR-4488, hsa-miR-4493, hsa-miR-4500, hsa-miR-4535, hsa-miR-454-3p, hsa-miR-455-3p, hsa-miR-4632-5p, hsa-miR-4635, hsa-miR-4652-3p, hsa-miR-4659a-3p, hsa-miR-4659b-3p, hsa-miR-4680-5p, hsa-miR-4685-3p,
hsa-miR-4685-5p, hsa-miR-4690-3p, hsa-miR-4691-5p, hsa-miR-4695-3p, hsa-miR-4697-5p, hsa-miR-4701-3p, hsa-miR-4716-3p, hsa-miR-4716-5p, hsa-miR-4723-3p, hsa-miR-4726-3p, hsa-miR-4728-5p, hsa-miR-4743-3p, hsa-miR-4753-5p, hsa-miR-4755-3p, hsa-miR-4761-3p, hsa-miR-4763-3p, hsa-miR-4767, hsa-miR-4768-5p, hsa-miR-4776-5p, hsa-miR-4780, hsa-miR-4781-3p, hsa-miR-4783-5p, hsa-miR-4789-5p, hsa-miR-4804-5p, hsa-miR-5008-3p,
hsa-miR-500b-3p, hsa-miR-501-3p, hsa-miR-502-3p, hsa-miR-504-3p, hsa-miR-5090, hsa-miR-513c-5p, hsa-miR-514b-5p, hsa-miR-515-5p, hsa-miR-5197-5p, hsa-miR-519d-5p, hsa-miR-519e-5p, hsa-miR-520f-3p, hsa-miR-544b, hsa-miR-548s, hsa-miR-552-3p, hsa-miR-5584-5p, hsa-miR-564, hsa-miR-5685, hsa-miR-5695, hsa-miR-588, hsa-miR-603, hsa-miR-607, hsa-miR-6086, hsa-miR-6131, hsa-miR-6134,
hsa-miR-616-5p, hsa-miR-623, hsa-miR-627-3p, hsa-miR-6499-3p, hsa-miR-6512-3p, hsa-miR-6515-3p, hsa-miR-6516-5p, hsa-miR-661, hsa-miR-665, hsa-miR-670-3p, hsa-miR-6715a-3p, hsa-miR-6715b-3p, hsa-miR-6720-5p, hsa-miR-6721-5p, hsa-miR-6729-3p, hsa-miR-6733-3p, hsa-miR-6733-5p, hsa-miR-6734-3p, hsa-miR-6735-5p, hsa-miR-6736-3p, hsa-miR-6736-5p, hsa-miR-6737-3p, hsa-miR-6739-5p, hsa-miR-6742-3p, hsa-miR-6749-3p,
hsa-miR-6749-5p, hsa-miR-6756-3p, hsa-miR-6762-5p, hsa-miR-6764-5p, hsa-miR-6768-5p, hsa-miR-6769b-3p, hsa-miR-6775-5p, hsa-miR-6776-5p, hsa-miR-6778-3p, hsa-miR-6780a-3p, hsa-miR-6780b-3p, hsa-miR-6781-5p, hsa-miR-6785-5p, hsa-miR-6786-3p, hsa-miR-6787-3p, hsa-miR-6790-3p, hsa-miR-6792-3p, hsa-miR-6793-3p, hsa-miR-6794-5p, hsa-miR-6798-5p, hsa-miR-6801-3p, hsa-miR-6805-5p, hsa-miR-6807-5p, hsa-miR-6809-3p, hsa-miR-6810-3p,
hsa-miR-6817-3p, hsa-miR-6821-3p, hsa-miR-6825-5p, hsa-miR-6833-3p, hsa-miR-6837-5p, hsa-miR-6840-3p, hsa-miR-6845-3p, hsa-miR-6845-5p, hsa-miR-6849-3p, hsa-miR-6851-5p, hsa-miR-6854-5p, hsa-miR-6873-3p, hsa-miR-6875-3p, hsa-miR-6879-5p, hsa-miR-6880-5p, hsa-miR-6881-3p, hsa-miR-6883-5p, hsa-miR-6885-5p, hsa-miR-711, hsa-miR-7110-3p, hsa-miR-7111-3p, hsa-miR-7157-3p, hsa-miR-7158-3p, hsa-miR-7162-3p, hsa-miR-744-5p,
hsa-miR-766-3p, hsa-miR-7843-5p, hsa-miR-7847-3p, hsa-miR-8089, hsa-miR-8485, hsa-miR-877-5p, hsa-miR-942-5p, hsa-miR-98-5p
